Organism: Homo sapiens
Source: ChEA3 tissue library, adipose
Content: genes co-expressed with the factor in samples of this tissue

Co-expressed genes (300):
PCDH9, ZNF562, TNRC6B, CNTLN, AAK1, MMS22L, ATXN7, AP4S1, EFCAB3, PIK3C3, LCLAT1, AFG2A, KLRD1, MYO9A, KMT2C, PATJ, TTC7B, RICTOR, SMAD2, PHC3, NIN, LYST, SLC1A6, EXPH5, POU2F1,
CEACAM1, SHC4, ASB3, HOOK3, PCM1, KAT6A, PRRC2C, S100PBP, PHIP, SNX27, BAZ2B, NFIA, ARHGEF12, RP11-124L9.2, ALMS1, UTRN, CEP43, ZBTB37, SPECC1, ZNF891, ZFPM2, SHPRH, CHD9, NHLRC2, PDZD8,
PLEKHA3, AKAP9, SLFN12L, TNRC6C, PRR14L, MYCBP2, ZEB2, MPV17L, RNF152, BDP1, ELK4, USF3, ASH1L, SMG1, RPS6KA5, HLA-DQA1, AGO3, MDM4, ABHD18, ZNF471, TULP4, LCOR, RREB1, KMT2A, GDAP2,
SSBP2, LPP, ZNF26, ERVW-1, CLIP1, FOXL2NB, SYNE2, ARID1B, PHF3, ANKRD36B, ZNF91, USP8, ZNF264, ZNF407, NOPCHAP1, ZNF141, CDKL5, CCDC30, CYP3A5, ADAM32, VPS13B, METTL21A, POTEC, GPR135, MBD5,
DDHD1, SAR1B, CCDC169, TPH2, RP11-536C10.3, FBXO15, HELZ, ZBTB25, RAB21, XRCC2, USP49, FCRL5, CPLANE1, BLTP1, RP11-386I23.1, TVP23A, KIR3DX1, TUT4, BRD10, GAREM1, NFIB, RP11-437B10.1, ZNF292, ZNF678, SRGAP1,
RP11-274B21.1, ZNF493, FBXL20, RDH16, MTO1, TCAF2, SCN3B, CTCFL, TRIP11, TIGD1, CFAP69, SSTR2, ZNF462, REL, RP11-9J18.1, UBN2, B4GALNT2, ZNF746, ZNF568, AP000925.2, ATF7IP, RP11-15J10.8, ATAD2B, FILIP1, OTUD7B,
NIPBL, ACSM2A, EPPIN, RP11-484L7.2, ATP6V0A2, HERC1, AC073065.3, CRYBG3, EYS, GOLGB1, INSR, NRDE2, KAT7, AC008072.1, SMG1P7, SETX, RP1-76C18.1, CEP350, NF1, VPS13C, AKR1B15, CFLAR, ZNF814, ALG11, CCDC171,
ZNF708, CHP2, TEX9, IKZF3, PLEKHA5, MTRFR, CAPS2, MYLK3, CAMK1D, RP11-583F2.1, IBA57, GADL1, CTD-2554C21.2, YLPM1, VPS13A, BOD1L1, ZNF429, BPTF, C4BPB, INO80D, CYB5R4, RP11-454F8.2, NAALADL2, CLASP2, KIAA0825,
INO80C, ZNF426, GALR1, FGF13, CREBBP, VPS13D, MAK, XRN1, LIPG, ARIH1, CCSER1, ZNF670-ZNF695, HTN1, CACNB4, DIP2C-AS1, FBXL4, SPDYE16, DMD, APC, CHD6, UBR1, CCDC122, ACOT11, KCNV1, KANSL1,
HECTD4, HINFP, KDM5A, SERPINA10, INTU, GLB1L3, CHST12, ZNF782, SFT2D2, ANKRD20A19P, ABCA6, CCDC144A, NT5DC3, MCM9, FRYL, GAB1, MAML2, KYNU, EFCAB6, EFHC1, TTC34, YWHAQP5, FOXP1, SPINK9, RP11-646I6.3,
ATRX, FBXL2, SAG, ABI2, CCDC144CP, WDFY3, RPRD2, ZNF236, IGFL4, SPATA6L, JMJD1C, MED13, WNK1, SCAPER, RP11-229P13.2, ZBTB8A, EP300, ACSF3, SMG1P3, BRWD3, LHFPL5, PXMP4, SLC4A8, MACF1, CFAP251,
ZBTB8B, PDE6A, SENP5, QSER1, PATE4, NOTCH2NLA, NFX1, NPAT, RLIMP1, ZNF347, ZNF506, UGT1A1, CSMD3, SERINC5, ZBTB20, RPAP2, WHAMMP2, NHSL2, DDX3P1, PIAS2, PLCE1, USP34, EXOSC6, ATP10B, CNGB1

Transcription factor: TET2 (tet methylcytosine dioxygenase 2)
